microRNA set: Muscular dystrophy facioscapulohumeral
Species: Homo sapiens
Database: miEAA, MNDR precursor

microRNAs (24):
hsa-mir-1180 hsa-mir-1236 hsa-mir-1247 hsa-mir-1287 hsa-mir-25 hsa-mir-32 hsa-mir-363 hsa-mir-367 hsa-mir-511 hsa-mir-545 hsa-mir-582 hsa-mir-589 hsa-mir-600 hsa-mir-611 hsa-mir-619 hsa-mir-627 hsa-mir-635 hsa-mir-641 hsa-mir-654 hsa-mir-662 hsa-mir-769 hsa-mir-92a-1 hsa-mir-92a-2 hsa-mir-935
